Organism: Mus musculus
Source: TransmiR v3, ChIP-seq

Level 1: binding at a predicted promoter (138):
- mmu-mir-101c
- mmu-mir-106b
- mmu-mir-107
- mmu-mir-10a
- mmu-mir-1191b
- mmu-mir-1199
- mmu-mir-12180
- mmu-mir-12181
- mmu-mir-12185
- mmu-mir-12186
- mmu-mir-12187
- mmu-mir-12188
- mmu-mir-12191
- mmu-mir-12192
- mmu-mir-12193
- mmu-mir-12194
- mmu-mir-12197
- mmu-mir-12200
- mmu-mir-12201
- mmu-mir-12202
- mmu-mir-12203
- mmu-mir-12205
- mmu-mir-12206
- mmu-mir-1224
- mmu-mir-1231
- mmu-mir-126a
- mmu-mir-1271
- mmu-mir-132
- mmu-mir-135b
- mmu-mir-138-2
- mmu-mir-146b
- mmu-mir-17
- mmu-mir-187
- mmu-mir-1894
- mmu-mir-1895
- mmu-mir-18a
- mmu-mir-1901
- mmu-mir-1903
- mmu-mir-1905
- mmu-mir-191
- mmu-mir-1945
- mmu-mir-1946b
- mmu-mir-1956
- mmu-mir-1970b
- mmu-mir-1970c
- mmu-mir-1983
- mmu-mir-19a
- mmu-mir-19b-1
- mmu-mir-203b
- mmu-mir-204
- mmu-mir-20a
- mmu-mir-212
- mmu-mir-219a-1
- mmu-mir-21a
- mmu-mir-21c
- mmu-mir-25
- mmu-mir-3057
- mmu-mir-3063
- mmu-mir-3065
- mmu-mir-3074-2
- mmu-mir-3083
- mmu-mir-3083b
- mmu-mir-3086
- mmu-mir-3099
- mmu-mir-3102
- mmu-mir-3104
- mmu-mir-342
- mmu-mir-3473c
- mmu-mir-383
- mmu-mir-3968
- mmu-mir-425
- mmu-mir-483
- mmu-mir-484
- mmu-mir-486a
- mmu-mir-497b
- mmu-mir-504
- mmu-mir-5103
- mmu-mir-5104b
- mmu-mir-5112
- mmu-mir-5119
- mmu-mir-5126
- mmu-mir-5129
- mmu-mir-5135
- mmu-mir-5136
- mmu-mir-5615-1
- mmu-mir-5620
- mmu-mir-5627
- mmu-mir-6236
- mmu-mir-6369
- mmu-mir-6405
- mmu-mir-6537
- mmu-mir-6546
- mmu-mir-676
- mmu-mir-6769b
- mmu-mir-681
- mmu-mir-688
- mmu-mir-6899
- mmu-mir-690
- mmu-mir-6906
- mmu-mir-692-2
- mmu-mir-692-3
- mmu-mir-6939
- mmu-mir-6941
- mmu-mir-695
- mmu-mir-6995
- mmu-mir-7000
- mmu-mir-7004
- mmu-mir-701
- mmu-mir-7012
- mmu-mir-7022
- mmu-mir-7023
- mmu-mir-7040
- mmu-mir-7047
- mmu-mir-7048
- mmu-mir-7055
- mmu-mir-7085
- mmu-mir-7088
- mmu-mir-7091
- mmu-mir-713
- mmu-mir-718
- mmu-mir-7235
- mmu-mir-7239
- mmu-mir-7240
- mmu-mir-762
- mmu-mir-7653
- mmu-mir-7673
- mmu-mir-804
- mmu-mir-8091
- mmu-mir-8105
- mmu-mir-8109
- mmu-mir-8111
- mmu-mir-8120
- mmu-mir-9-2
- mmu-mir-9-3
- mmu-mir-92a-1
- mmu-mir-93
- mmu-mir-9718
- mmu-mir-9b-3

Level 2: binding at a promoter supported by high-throughput data (484):
mmu-let-7a-1, mmu-let-7b, mmu-let-7c-2, mmu-let-7d, mmu-let-7e, mmu-let-7f-1, mmu-let-7f-2, mmu-let-7i, mmu-mir-101a, mmu-mir-101b, mmu-mir-103-1, mmu-mir-103-2, mmu-mir-10b, mmu-mir-1190, mmu-mir-1191a, mmu-mir-1192, mmu-mir-1198, mmu-mir-1247, mmu-mir-1249, mmu-mir-125a, mmu-mir-128-1, mmu-mir-1291, mmu-mir-1306, mmu-mir-130b, mmu-mir-140,
mmu-mir-147, mmu-mir-148a, mmu-mir-148b, mmu-mir-149, mmu-mir-151, mmu-mir-153, mmu-mir-155, mmu-mir-15a, mmu-mir-15b, mmu-mir-16-1, mmu-mir-16-2, mmu-mir-1668, mmu-mir-181c, mmu-mir-181d, mmu-mir-1839, mmu-mir-1843a, mmu-mir-1843b, mmu-mir-185, mmu-mir-186, mmu-mir-188, mmu-mir-1892, mmu-mir-1893, mmu-mir-1896, mmu-mir-1898, mmu-mir-1902,
mmu-mir-1907, mmu-mir-1927, mmu-mir-1929, mmu-mir-1930, mmu-mir-1931, mmu-mir-1933, mmu-mir-1934, mmu-mir-1936, mmu-mir-1938, mmu-mir-193a, mmu-mir-193b, mmu-mir-1942, mmu-mir-1943, mmu-mir-1947, mmu-mir-1948, mmu-mir-1950, mmu-mir-1951, mmu-mir-1954, mmu-mir-1955, mmu-mir-1957a, mmu-mir-1958, mmu-mir-1960, mmu-mir-1962, mmu-mir-1964, mmu-mir-1966,
mmu-mir-1967, mmu-mir-1968, mmu-mir-1981, mmu-mir-1982, mmu-mir-1b, mmu-mir-200a, mmu-mir-200b, mmu-mir-203, mmu-mir-207, mmu-mir-210, mmu-mir-218-1, mmu-mir-218-2, mmu-mir-219b, mmu-mir-219c, mmu-mir-21b, mmu-mir-23b, mmu-mir-24-1, mmu-mir-26a-1, mmu-mir-26a-2, mmu-mir-26b, mmu-mir-27b, mmu-mir-2861, mmu-mir-28a, mmu-mir-29b-2, mmu-mir-29c,
mmu-mir-301a, mmu-mir-301b, mmu-mir-3058, mmu-mir-3060, mmu-mir-3061, mmu-mir-3062, mmu-mir-3064, mmu-mir-3066, mmu-mir-3067, mmu-mir-3068, mmu-mir-3069, mmu-mir-3076, mmu-mir-3077, mmu-mir-3081, mmu-mir-3082, mmu-mir-3084-1, mmu-mir-3084-2, mmu-mir-3087, mmu-mir-3088, mmu-mir-3091, mmu-mir-3092, mmu-mir-3094, mmu-mir-3095, mmu-mir-3097, mmu-mir-3098,
mmu-mir-30a, mmu-mir-30c-1, mmu-mir-30c-2, mmu-mir-30d, mmu-mir-30e, mmu-mir-31, mmu-mir-3101, mmu-mir-3103, mmu-mir-3106, mmu-mir-3108, mmu-mir-3112, mmu-mir-3113, mmu-mir-32, mmu-mir-320, mmu-mir-326, mmu-mir-33, mmu-mir-330, mmu-mir-331, mmu-mir-335, mmu-mir-338, mmu-mir-339, mmu-mir-340, mmu-mir-343, mmu-mir-345, mmu-mir-346,
mmu-mir-3473a, mmu-mir-3473d, mmu-mir-3473e, mmu-mir-3473f, mmu-mir-3473g, mmu-mir-3474, mmu-mir-34b, mmu-mir-34c, mmu-mir-350, mmu-mir-3535, mmu-mir-3547, mmu-mir-3569, mmu-mir-3572, mmu-mir-361, mmu-mir-3618, mmu-mir-362, mmu-mir-3620, mmu-mir-365-1, mmu-mir-378a, mmu-mir-3960, mmu-mir-3967, mmu-mir-3971, mmu-mir-423, mmu-mir-429, mmu-mir-449a,
mmu-mir-449b, mmu-mir-449c, mmu-mir-466q, mmu-mir-486b, mmu-mir-489, mmu-mir-491, mmu-mir-500, mmu-mir-501, mmu-mir-5046, mmu-mir-505, mmu-mir-5098, mmu-mir-5100, mmu-mir-5101, mmu-mir-5106, mmu-mir-5113, mmu-mir-5116, mmu-mir-5121, mmu-mir-5122, mmu-mir-5123, mmu-mir-5125, mmu-mir-5128, mmu-mir-5130, mmu-mir-5131, mmu-mir-5132, mmu-mir-5133,
mmu-mir-5134, mmu-mir-532, mmu-mir-546, mmu-mir-551b, mmu-mir-5616, mmu-mir-5617, mmu-mir-5618, mmu-mir-5619, mmu-mir-5621, mmu-mir-5622, mmu-mir-5623, mmu-mir-5624, mmu-mir-5625, mmu-mir-5709, mmu-mir-5710, mmu-mir-574, mmu-mir-598, mmu-mir-6241, mmu-mir-6335, mmu-mir-6345, mmu-mir-6353, mmu-mir-6359, mmu-mir-6371, mmu-mir-6374, mmu-mir-6384,
mmu-mir-6387, mmu-mir-6391, mmu-mir-6392, mmu-mir-6394, mmu-mir-6399, mmu-mir-6400, mmu-mir-6402, mmu-mir-6403, mmu-mir-6407, mmu-mir-6418, mmu-mir-6516, mmu-mir-652, mmu-mir-653, mmu-mir-6538, mmu-mir-6539, mmu-mir-6541, mmu-mir-664, mmu-mir-671, mmu-mir-672, mmu-mir-677, mmu-mir-678, mmu-mir-686, mmu-mir-687, mmu-mir-6896, mmu-mir-6897,
mmu-mir-6898, mmu-mir-6900, mmu-mir-6901, mmu-mir-6902, mmu-mir-6904, mmu-mir-6905, mmu-mir-6907, mmu-mir-6908, mmu-mir-6910, mmu-mir-6911, mmu-mir-6912, mmu-mir-6913, mmu-mir-6914, mmu-mir-6915, mmu-mir-6916, mmu-mir-6917, mmu-mir-6918, mmu-mir-6919, mmu-mir-692-1, mmu-mir-6920, mmu-mir-6921, mmu-mir-6922, mmu-mir-6925, mmu-mir-6926, mmu-mir-6928,
mmu-mir-6929, mmu-mir-693, mmu-mir-6930, mmu-mir-6931, mmu-mir-6932, mmu-mir-6933, mmu-mir-6934, mmu-mir-6936, mmu-mir-6937, mmu-mir-6938, mmu-mir-694, mmu-mir-6940, mmu-mir-6942, mmu-mir-6943, mmu-mir-6944, mmu-mir-6945, mmu-mir-6946, mmu-mir-6947, mmu-mir-6948, mmu-mir-6951, mmu-mir-6952, mmu-mir-6954, mmu-mir-6955, mmu-mir-6958, mmu-mir-6959,
mmu-mir-6960, mmu-mir-6961, mmu-mir-6962, mmu-mir-6963, mmu-mir-6964, mmu-mir-6965, mmu-mir-6966, mmu-mir-6967-1, mmu-mir-6967-2, mmu-mir-6968, mmu-mir-697, mmu-mir-6970, mmu-mir-6971, mmu-mir-6973b, mmu-mir-6974, mmu-mir-6975, mmu-mir-6976, mmu-mir-6977, mmu-mir-6979, mmu-mir-698, mmu-mir-6984, mmu-mir-6985, mmu-mir-6986, mmu-mir-6987, mmu-mir-6988,
mmu-mir-6989, mmu-mir-6990, mmu-mir-6991, mmu-mir-6992, mmu-mir-6993, mmu-mir-6994, mmu-mir-6996, mmu-mir-6997, mmu-mir-6998, mmu-mir-6999, mmu-mir-700, mmu-mir-7002, mmu-mir-7005, mmu-mir-7006, mmu-mir-7008, mmu-mir-7009, mmu-mir-7013, mmu-mir-7015, mmu-mir-7016, mmu-mir-7017, mmu-mir-7018, mmu-mir-7019, mmu-mir-702, mmu-mir-7020, mmu-mir-7021,
mmu-mir-7024, mmu-mir-7026, mmu-mir-7027, mmu-mir-7028, mmu-mir-7029, mmu-mir-7030, mmu-mir-7031, mmu-mir-7032, mmu-mir-7033, mmu-mir-7034, mmu-mir-7035, mmu-mir-7036a, mmu-mir-7036b, mmu-mir-7037, mmu-mir-7038, mmu-mir-7039, mmu-mir-704, mmu-mir-7041, mmu-mir-7042, mmu-mir-7043, mmu-mir-7044, mmu-mir-7046, mmu-mir-7049, mmu-mir-705, mmu-mir-7051,
mmu-mir-7052, mmu-mir-7053, mmu-mir-7054, mmu-mir-7056, mmu-mir-7057, mmu-mir-7058, mmu-mir-7059, mmu-mir-706, mmu-mir-7060, mmu-mir-7061, mmu-mir-7063, mmu-mir-7064, mmu-mir-7065, mmu-mir-7067, mmu-mir-7068, mmu-mir-7069, mmu-mir-707, mmu-mir-7070, mmu-mir-7071, mmu-mir-7073, mmu-mir-7074, mmu-mir-7075, mmu-mir-7077, mmu-mir-7078, mmu-mir-7079,
mmu-mir-708, mmu-mir-7080, mmu-mir-7081, mmu-mir-7082, mmu-mir-7083, mmu-mir-7084, mmu-mir-7087, mmu-mir-7089, mmu-mir-709, mmu-mir-7090, mmu-mir-7092, mmu-mir-7115, mmu-mir-7116, mmu-mir-7117, mmu-mir-7118, mmu-mir-7119, mmu-mir-717, mmu-mir-719, mmu-mir-721, mmu-mir-7212, mmu-mir-7219, mmu-mir-7224, mmu-mir-7225, mmu-mir-7226, mmu-mir-7227,
mmu-mir-7231, mmu-mir-7236, mmu-mir-7237, mmu-mir-7238, mmu-mir-7243, mmu-mir-744, mmu-mir-7578, mmu-mir-760, mmu-mir-761, mmu-mir-763, mmu-mir-7646, mmu-mir-7647, mmu-mir-7648, mmu-mir-7650, mmu-mir-7651, mmu-mir-7652, mmu-mir-7654, mmu-mir-7655, mmu-mir-7657, mmu-mir-7658, mmu-mir-7659, mmu-mir-7661, mmu-mir-7662, mmu-mir-7663, mmu-mir-7664,
mmu-mir-7665, mmu-mir-7666, mmu-mir-7667, mmu-mir-7669, mmu-mir-7670, mmu-mir-7672, mmu-mir-7674, mmu-mir-7675, mmu-mir-7677, mmu-mir-7682, mmu-mir-7687, mmu-mir-7a-1, mmu-mir-8090, mmu-mir-8092, mmu-mir-8093, mmu-mir-8094, mmu-mir-8095, mmu-mir-8097, mmu-mir-8098, mmu-mir-8101, mmu-mir-8102, mmu-mir-8104, mmu-mir-8107, mmu-mir-8108, mmu-mir-8112,
mmu-mir-8118, mmu-mir-872, mmu-mir-873a, mmu-mir-876, mmu-mir-877, mmu-mir-879, mmu-mir-9768, mmu-mir-98, mmu-mir-99b

Transcription factor: Kmt2b (lysine (K)-specific methyltransferase 2B)
